# regulation of pheromone response MAPK cascade

Organism: Candida tropicalis MYA-3404
Source: Gene Ontology annotations
Aspect: biological process
Evidence codes: IEA electronic annotation

Any process that modulates the frequency, rate or extent of a pheromone response MAPK cascade.

Genes annotated directly (1):
- SAP30 (aspartyl protease SAP30): acts upstream of or within, IEA

Further genes annotated to more specific terms (1):
- CPP1 (tyrosine/serine/threonine protein phosphatase)

Identifier: GO:0180039
Parent terms: is a regulation of MAPK cascade
Regulates: regulates pheromone response MAPK cascade
Child terms with annotated genes: negative regulation of pheromone response MAPK cascade (1)
